# X-linked lymphoproliferative syndrome 2

Organism: Homo sapiens
Source: Rat Genome Database disease ontology annotations
Evidence codes: EXP inferred from experiment; IAGP association of genotype and phenotype

A lymphoproliferative syndrome characterized by X-linked inheritance, immune dysregulation after viral infect that may include lymphohystiocytosis, hypogammaglobulinemia and/or splenomegaly and that has material basis in mutation in the XIAP gene on chromosome Xq25.

Genes annotated directly (1):
- XIAP (X-linked inhibitor of apoptosis): EXP from CTD; IAGP from ClinVar; IAGP from OMIM; 13 more

Identifier: DOID:0060706
Synonyms: XIAP deficiency; XIAP-RELATED DISORDER; X-LINKED LYMPHOPROLIFERATIVE DISEASE DUE TO XIAP DEFICIENCY; XLP2
Parent terms: is a lymphoproliferative syndrome; is a X-linked recessive disease
